# Hennekam Lymphangiectasia-Lymphedema Syndrome 1

Organism: Rattus norvegicus
Source: Rat Genome Database disease ontology annotations
Evidence codes: ISO sequence orthology

Genes annotated directly (2):
- Ccbe1 (collagen and calcium binding EGF domains 1): ISO from OMIM; ISO from ClinVar PMID:16199547
- Fat4 (FAT atypical cadherin 4): ISO from ClinVar PMID:25741868

Identifier: DOID:9003821
Synonyms: HKLLS1
Parent terms: is a Hennekam syndrome
